Organism: Homo sapiens
Source: miEAA, NPInter mature

microRNAs (57):
- hsa-miR-10a-3p
- hsa-miR-1244
- hsa-miR-1257
- hsa-miR-1261
- hsa-miR-1298-5p
- hsa-miR-1303
- hsa-miR-137-3p
- hsa-miR-138-2-3p
- hsa-miR-142-3p
- hsa-miR-143-3p
- hsa-miR-145-3p
- hsa-miR-155-3p
- hsa-miR-1915-3p
- hsa-miR-194-5p
- hsa-miR-199a-3p
- hsa-miR-199b-3p
- hsa-miR-208a-3p
- hsa-miR-208b-3p
- hsa-miR-26a-2-3p
- hsa-miR-26b-3p
- hsa-miR-29a-3p
- hsa-miR-29b-2-5p
- hsa-miR-29c-3p
- hsa-miR-302b-3p
- hsa-miR-302d-3p
- hsa-miR-3065-3p
- hsa-miR-3129-5p
- hsa-miR-3145-3p
- hsa-miR-3154
- hsa-miR-3162-5p
- hsa-miR-32-3p
- hsa-miR-3200-3p
- hsa-miR-3201
- hsa-miR-374b-3p
- hsa-miR-410-3p
- hsa-miR-496
- hsa-miR-500a-3p
- hsa-miR-502-3p
- hsa-miR-513a-3p
- hsa-miR-548c-3p
- hsa-miR-548d-3p
- hsa-miR-548j-5p
- hsa-miR-548l
- hsa-miR-548m
- hsa-miR-548n
- hsa-miR-548t-5p
- hsa-miR-548w
- hsa-miR-561-3p
- hsa-miR-562
- hsa-miR-578
- hsa-miR-581
- hsa-miR-633
- hsa-miR-641
- hsa-miR-651-5p
- hsa-miR-744-3p
- hsa-miR-802
- hsa-miR-892a

microRNA set: CEP97
